Gene set: ubiquinone metabolic process
Species: Homo sapiens
Database: Harmonizome dataset GO Biological Process Annotations
Description: The chemical reactions and pathways involving ubiquinone, a lipid-soluble electron-transporting coenzyme. (Gene Ontology, GO_0006743)
Link: http://amigo.geneontology.org/amigo/term/GO:0006743
Set type: biological process
Association: gene-biological process associations from curated gene annotations
Measurement: association by literature curation

Genes (13):
- PDSS1 (decaprenyl diphosphate synthase subunit 1)
- HMGCR (3-hydroxy-3-methylglutaryl-CoA reductase)
- COQ9 (coenzyme Q9)
- COQ5 (coenzyme Q5, methyltransferase)
- PDSS2 (decaprenyl diphosphate synthase subunit 2)
- UBIAD1 (UbiA prenyltransferase domain containing 1)
- COQ7 (coenzyme Q7, hydroxylase)
- COQ6 (coenzyme Q6, monooxygenase)
- COQ4 (coenzyme Q4)
- COQ2 (coenzyme Q2, polyprenyltransferase)
- FDXR (ferredoxin reductase)
- COQ3 (coenzyme Q3, methyltransferase)
- COQ8A (coenzyme Q8A)
